Organism: Dictyostelium discoideum
Source: Gene Ontology annotations
Aspect: molecular function
Evidence codes: IBA biological aspect of ancestor; IEA electronic annotation

Genes annotated directly (3):
- DDB_G0281789 (hypothetical protein): enables, IBA
- pmmA (hypothetical protein): enables, IEA; IBA
- pmmB: enables, IEA; IBA

GO term: phosphomannomutase activity
Catalysis of the reaction: alpha-D-mannose 1-phosphate = D-mannose 6-phosphate.
Identifier: GO:0004615
Parent terms: is a intramolecular phosphotransferase activity
